Organism: Homo sapiens
Source: ChEA3, ARCHS4 co-expression library
Content: the 300 genes whose expression follows the factor's most closely across public RNA-seq samples

Co-expressed genes (300):
OR6C5P, ZNF705EP, TNRC18P2, ZNF705G, OR51F3P, OR4M2, GJA1P1, USP9YP26, THAP12P4, OR6C65, HSFY1P1, RCC2P1, SPMIP10, ZNF705A, RPL39P26, RAF1P1, GTSF1L, PRSS55, FMO11P, LRRC8E, FAM170B, RPS2P52, SLC29A4P1, ABCD2, CST13P,
EIF3FP3, OR2AG2, ACTG1P12, KCNA10, ZNF705D, DNAJB7, IRGC, RPS17P15, HSPB9, SEPTIN14P8, ARAFP2, EVX2, PLEKHA8P1, CRIP1P1, MLN, RPS26P52, RBBP4P3, SPACA4, FAM90A1, TMSB4XP2, THAP12P5, ZNF730, KRTAP4-8, PFN4, SCP2D1,
SPZ1, DNAJC19P1, NXPE2, GJC3, ROPN1B, KLHL10, CAMK4, TMED11P, YWHAZP3, KRT34, TRIM60P8Y, ZKSCAN7, SOHLH2, CAPRIN2, VN1R92P, PCSK6, POGLUT2P1, ACOT13, GSG1, OR52Y1P, RPL12P45, TRIM60P5Y, OCM2, EQTN, FTHL18P,
PCSK4, NR1H5P, PRDM12, TMEM89, TDRP, SPATA31D3, POLR1HASP, NME5, OR2H1, IFT172, SPATA12, ATP5MC1P6, PF4V1, TCEAL9, KIF18BP1, OR11K1P, IDO2, RFTN2, SPATA17, BRD9P2, RPL26P20, KRTCAP3, PENK, LRRC63, CRIP1P4,
KRT41P, XKR9, SUMO1P3, ASS1P1, RPL29P30, SPMAP2L, LRWD1, HENMT1, ABCC9, VWA2, ANKRD26P1, PRM1, HTR1E, KATNBL1P4, GVQW1, OR7E108P, TBC1D3H, MTND4P31, SPMAP2, CABS1, TMSB4XP8, TMEM79, UBA52P6, TMEM270, EEF1A1P37,
GAS2L1P2, MDS2, FAM209B, TRIM51DP, RPS29P28, MOV10L1, E2F5, PPP2R5D, RPS27P15, DEFB105B, TRAJ17, MTND3P25, AGGF1P7, FAM86B3P, OR5T2, CA5A, OR7E104P, ST13P21, COX8C, CFAP221, SPATA19, ARL5AP3, FAM228A, MARCKSL1P1, MAP3K19,
SPATA31C1, NPIPB15, SRD5A1, TRBV6-3, CCDC180, TRAJ24, DRC11L, ATXN3L, KLHL3, AGBL1, ATF3, CTAGE8, DUSP5P2, PRM3, WDR73, NOTCH2NLA, IRX5, ATG3, OR10D5P, IL6RP1, TRMT1, DEFB121, GOLGA8G, OFD1P5Y, KANSL1L,
FUT5, DNAJC28, GAPDHP23, RNF151, BEND7, TBC1D3G, HEMK2, TBC1D3C, JUN, SPRED3, ASAP2, CLCN3P1, TMEM191C, UBE2V1P2, ARL2BPP2, YY1P2, RPS3AP29, EIF5P2, GGNBP1, PRM2, KIF9, TATDN3, CCDC54, GOLGA6L10, OCM,
ZNF585B, ZNF962P, EYS, RFC5P1, SLC36A3, BPIFA3, SMU1, BCAS4, OR5BA1P, FGFBP3, ZNF839, OR1M1, C7, ACTBP2, RPL23AP53, CACNB4, AK8, LELP1, MEIOC, KCNJ15, ZFP1, DOP1A, CATIP, ATP1A4, DMRTC2,
DCHS1, GAPDHS, DNAJB8, TMCO2, SPC25, CCL28, GOLGA6A, RAB11AP1, ZNF556, OR8H3, BNIP3P10, MYLK3, RSL24D1P5, USP17L23, UBQLN4P2, CICP12, ACTR3C, USHBP1, AMMECR1LP1, MTND4P24, MAS1L, CLUHP2, NBPF25P, CEACAM22P, LPIN1,
DNAL1, GAPDHP17, SUPT20HL1, DAZ3, CSTL1, TMEM191B, KIAA1143, IQCK, PAICSP5, ZNF123P, TNP1, TRAV22, MTND2P6, NANOG, MTND4P11, IQCF2, MTCO1P40, CST9LP1, HERC2P5, HERC2P8, TPTEP1, CPNE8, GSTM3, TOGARAM2, SUMO1,
WDR87, PABPC1P11, MICAL3, SERPINA15P, TLK1P1, OPHN1, COIL, ATF7IP2, TP53TG3D, ZNF100, PCDHA4, HPSE, GTF2IP8, RBM22P2, SPANXN5, NATP, EIF4ENIF1, FBXO15, CCDC158, S100A13, OR4N2, TMEM51, LRTM1, SUGT1P3, NPIPB6

Transcription factor: ZNF705B (zinc finger protein 705B)
